MP_ABNORMAL_THYMUS_SIZE
Mus musculus, MSigDB 2026.2.Mm, Mammalian Phenotype Ontology

deviation from the normal size of the thymus

Exact source: MP:0002364

Members (580):
Ndst1, Vegfa, Pglyrp4, Hspg2, Ncor1, Camk4, Elavl1, Il6st, Atm, Lama5, Cobl, Eya2, Snd1, Marveld3, Esr1, Bcl2, Lrrc17, Klhl6, Gtf2ird1, Sp3, Rnf208, Ccdc198, Ets1, Clec5a, Megf8,
Map3k14, Atp1a1, E2f4, Cbx4, Lck, Ap2b1, Churc1, Hcfc2, Tpp2, Il7r, Cd3e, Notch3, Rhag, Rffl, Pcsk5, Upf3b, Dock1, Nfkbia, Gabpa, Slc29a3, Ifng, Rabl3, Fen1, Prss12, Trp53bp1,
Klk10, Stk36, Tsc22d3, Jak3, Sult1a1, Sox14, Bag3, Rsad1, Rnf34, Tmprss2, Atp5f1b, Mesd, Dck, Htra2, Wipf1, Tnf, Bhlhe40, Cd38, Bbs12, Gm15551, Jarid2, Hax1, Ppm1d, Socs1, Prss47,
Rpl22, 1700069L16Rik, Pclaf, Pax9, Bmp3, Zfp871, Ubl4b, Mmp13, Runx2, Tkfc, Tmem248, E2f6, Tnfrsf25, Sall3, Hps6, Nfe2l2, Itgb6, Otc, Trabd2b, Rpl27a, Cd247, Cd2ap, Ten1, Golph3, Carm1,
Bcl11b, Brat1, Rap1gds1, Plppr5, Tnfrsf8, Kdelr1, Pstpip1, Cplane2, Foxh1, Brd10, Trat1, Cdkn2a, Dnai3, Nxnl2, Ythdf3, Plxnd1, Bmp10, Ripply3, Gak, Rhoh, Fam185a, Atmin, Lrp6, Kitl, Slc46a2,
Nfkb2, Ung, Spop, Clock, Ccnd3, Thoc1, Clnk, Adk, Fgd1, Adrm1, Otop1, Fas, Slc38a7, Ace2, Arg2, Hectd3, Vamp4, Asb1, Psme4, Prss54, Vav1, Rps27l, Odaph, Cish, Fes,
Stx7, Krt34, Zmpste24, Zfp521, Chuk, Parp2, Cabin1, Polr1b, Krt27, Tnfsf11, Mmp20, Trp53, Rnf223, Hycc1, Fbxw20, Prss33, Vegfd, Fbxo7, Pigv, Cd28, Aldh1a2, Zap70, Nhej1, Crx, Gm5148,
Cacybp, Cdkn1b, Gdap1, Il7, Cer1, Fam161b, Dagla, Spi1, Trp53bp2, Klhl1, Kbtbd3, Rag1, Pole3, Asb16, Xrcc4, Dhx8, Fam81a, Cdkn2c, Braf, Fads2, Btbd18, Dnase2a, Rnf5, Dcaf15, Fhip2b,
Gdf6, Il10, Ptprz1, Arb2a, Scel, Cactin, Adh6a, Top2a, Gfi1, Babam1, Snai2, Naa25, Kcnn4, Zfp366, Snrnp40, Apex2, Garin1b, Pttg1, Ryr2, Card14, Ctsl, Pikfyve, Gin1, Gm10851, Rnf168,
Slc24a4, Shprh, Fbxw16, Gpr83, Asb5, Cbl, Zbtb1, Vdr, Fbxw25, Dclre1c, Adamts2, Arl16, Rlim, Ptgis, Lrrc8a, Arid5b, Lig4, Cacna2d2, Gabra5, Krt33b, Kif16b, Mapkapk3, Twist2, Ano2, Tdp2,
Spred1, Krtap7-1, Rpap3, Runx1, Shisal1, Mdc1, Btbd7, Mogs, Tle4, Prdm8, Tcirg1, Krt1, Brd2, Foxp3, Spata31f3, Amelx, Hsd17b3, Tnfrsf10b, Zc2hc1c, Prss35, Ctsd, Cbfb, Pwwp3a, Tcaf2, Trappc10,
Xrcc6, Trim13, Card11, Ptpn2, Clip2, Aim2, Hoxa1, Lhcgr, Gimap5, Gadd45a, Fgf10, Ecscr, Lrp11, Nudcd3, Tsc1, Lcp2, Ptprc, Rassf2, Cys1, Dtx4, Kl, Fat3, Dnajc11, Cyp11b1, Lcn2,
Tacc3, Cycs, Hr, Slc25a46, Smad7, Hephl1, Krtap9-5, Pla2g5, Tppp3, Xrcc5, Hells, Fam124a, Ncaph2, Phf20, Serpini2, Hydin, Ism1, Ppp3cb, Fubp1, Eef1a2, Atr, Pfdn1, Cyld, Cobll1, Ccr3,
Garin2, Col4a2, Zfat, Chd7, Psen2, Ccl28, Fam120c, Cul9, Tbata, Slc15a1, Usp17lc, Noxa1, Lrig3, Golt1b, Brca2, Carmil2, Sgpl1, Prss48, Arhgap5, Ankrd49, Nlk, H2-Aa, Tmem74, Ttc9, Spink13,
Casp14, Cngb3, Psma8, Krt33a, Fgf20, Ctc1, Ttc7, Rnaseh2b, Fnip1, Bcl6, Tomm5, Calb1, Apobec1, Stub1, Trex1, Bag4, Hhat, Fancm, Mdm2, Agpat5, Il2rb, Dhrs7b, Dvl3, Vnn3, Tyk2,
Prss55, Naa38, Selenbp1, Fgf23, Klk11, Rorc, Csf1, Aff1, Cops8, Pnp, Rrm2b, Zeb1, Whrn, Nfatc2, Adamts6, Fancc, Recql4, Spryd4, Tcf12, Sting1, Satb1, Ikbkg, Abl1, Fam53a, Marchf3,
Fmo3, Pbx1, Tekt1, Nckap1l, Rhbdf1, Flcn, Ednra, Ikzf1, Pgc, Angpt2, Glra1, Araf, Phc1, Dab1, Arhgap1, Syngr1, Fasl, Sit1, Col10a1, Fbxo25, Col5a2, Gprc6a, Traf6, Cux1, Rnasel,
Ptpn6, Pdia6, Garin1a, Ascl5, Fbxw18, Ddb1, Hoxb9, Rnf148, Lat, Prss21, Cyp1a1, Fbrsl1, Kat6a, Tyro3, E2f1, Jak1, Fus, Crip3, Gfi1b, Acss3, Smad3, Pabir2, Thap4, Wrn, Fam167a,
Lrp2, Lgals9, Zc2hc1b, Abca5, Mfng, Bcl11a, Pknox1, Irak4, Dip2c, Hoxc13, Mc2r, Gnas, Fzd9, Rag2, Fam219a, Fos, Dad1, Pdgfrb, Tbx1, Slc22a6, Slc19a1, Anxa1, Alad, Pcsk9, Ubd,
Ak7, Lhx5, Klf13, Jmjd6, Gulo, Morc2a, Soat1, Aadac, Tent2, Ube2n, Was, Aif1l, Psmb11, H4c16, Asah1, Slc30a4, Nfam1, Rplp1, Stk4, Nfil3, Hcls1, Bad, Niban3, Lgr6, Ror1,
Wwox, Timm13, Lbr, Pold1, Dnmt3b, Cdk6, Ptcra, Nfat5, Twsg1, Oas1c, Snhg14, Lmna, Kiss1r, Ewsr1, Cacnb4, Lmod3, Zfp14, Qrich1, Fam227b, Il2rg, Tcf3, Hormad2, Skida1, Rora, Lrfn2,
Erap1, Pip, Cd3g, Cimap1b, Gsdma3, Nbn, Apbb1ip, Msi2, Zfp36, Proser2, Traf2, Inpp5d, Canx, Nuggc, Parl, Krt72, Sac3d1, Cxcr2, Ptpn22, Wnt5a, Pik3cg, Pdgfra, Prkch, Chst2, Tll1,
Prkdc, Prss57, Asphd1, Pten, Mpl, Ccnb2, Foxn1, Mtap, Enpp1, Errfi1, Terb1, Ppargc1a, Kmt2e, Fbln1, Mir205hg, Cacna1a, Setd5, Sp4, Aadacl4, Tnfsf10, Relb, Lyn, Irf4, Isx, Aire,
Rras2, Meis3, Tcf7, Bok, Gadl1
